# ribosome assembly

Organism: Xenopus laevis
Source: Gene Ontology annotations
Aspect: biological process
Evidence codes: IEA electronic annotation

The aggregation, arrangement and bonding together of the mature ribosome and of its subunits.

Genes annotated directly (1):
- nip7.L (NIP7, nucleolar pre-rRNA processing protein L homeolog): acts upstream of or within, IEA

Further genes annotated to more specific terms (10):
- eif6.L (eukaryotic translation initiation factor 6 L homeolog)
- eif6.S (eukaryotic translation initiation factor 6 S homeolog)
- mrm2.S (mitochondrial rRNA methyltransferase 2)
- mrto4.L (MRT4 homolog, ribosome maturation factor L homeolog)
- nop53.L (NOP53 ribosome biogenesis factor L homeolog)
- rpf2.S (ribosome production factor 2 homolog S homeolog)
- rpsa.L (ribosomal protein SA L homeolog)
- rpsa.S (ribosomal protein SA S homeolog)
- sbds.L (SBDS ribosome assembly guanine nucleotide exchange factor L homeolog)
- sbds.S (SBDS ribosome assembly guanine nucleotide exchange factor S homeolog)

Identifier: GO:0042255
Parent terms: is a membraneless organelle assembly; part of ribosome biogenesis
Child terms with annotated genes: ribosomal large subunit assembly (4); ribosomal small subunit assembly (2); cytosolic ribosome assembly (4); mitochondrial ribosome assembly (1)
